# PD181585

Organism: Homo sapiens
Source: Probes & Drugs

Targets (4):
- HTR1A (5-hydroxytryptamine receptor 1A): cellular pActivity 7.31
- SLC6A2 (solute carrier family 6 member 2): cellular pActivity 7.82
- SLC6A3 (solute carrier family 6 member 3): cellular pActivity 6.48
- SLC6A4 (solute carrier family 6 member 4): cellular pActivity 6.02
